Organism: Homo sapiens
Source: Probes & Drugs

Targets (4):
- GUCY1A1 (guanylate cyclase 1 soluble subunit alpha 1): positive allosteric modulator; drug target
- GUCY1B1 (guanylate cyclase 1 soluble subunit beta 1): positive allosteric modulator; drug target
- GUCY1A2 (guanylate cyclase 1 soluble subunit alpha 2): positive allosteric modulator; drug target
- GUCY1B2 (guanylate cyclase 1 soluble subunit beta 2 (pseudogene)): positive allosteric modulator; drug target

Compound: olinciguat
